COX1
Homo sapiens, miEAA, miRTarBase mature

microRNAs (26):
- hsa-miR-1-3p
- hsa-miR-744-5p
- hsa-miR-423-5p
- hsa-miR-99b-3p
- hsa-miR-23b-3p
- hsa-miR-615-3p
- hsa-miR-361-5p
- hsa-miR-550a-5p
- hsa-miR-146b-5p
- hsa-miR-320a-3p
- hsa-miR-149-5p
- hsa-miR-186-5p
- hsa-miR-760
- hsa-miR-378a-5p
- hsa-miR-16-5p
- hsa-let-7b-5p
- hsa-miR-708-5p
- hsa-let-7a-5p
- hsa-let-7c-5p
- hsa-let-7e-5p
- hsa-miR-1301-3p
- hsa-miR-193b-3p
- hsa-miR-92a-3p
- hsa-miR-766-3p
- hsa-miR-26a-5p
- hsa-miR-92b-3p
